Organism: Homo sapiens
Source: Harmonizome dataset GeneSigDB Published Gene Signatures
Set type: PubMedID
Association: gene-PubMedID associations by PubMedID of publication reporting gene signature
Measurement: association by data aggregation

Genes (63):
- CCL3L3 (C-C motif chemokine ligand 3 like 3)
- ERLIN2 (ER lipid raft associated 2)
- MYO10 (myosin X)
- PLK3 (polo like kinase 3)
- USF2 (upstream transcription factor 2, c-fos interacting)
- CTSD (cathepsin D)
- ZFAS1 (ZNFX1 antisense RNA 1)
- COQ8A (coenzyme Q8A)
- UBC (ubiquitin C)
- CTSS (cathepsin S)
- ISCU (iron-sulfur cluster assembly enzyme)
- RNF24 (ring finger protein 24)
- CD8A (CD8 subunit alpha)
- IER5 (immediate early response 5)
- HLA-DRA (major histocompatibility complex, class II, DR alpha)
- ANKRA2 (ankyrin repeat family A member 2)
- XPC (XPC complex subunit, DNA damage recognition and repair factor)
- CD83 (CD83 molecule)
- HSP90AB1 (heat shock protein 90 alpha family class B member 1)
- IGKC (immunoglobulin kappa constant)
- APOBEC3C (apolipoprotein B mRNA editing enzyme catalytic subunit 3C)
- CDKN1A (cyclin dependent kinase inhibitor 1A)
- EFHD2 (EF-hand domain family member D2)
- CDC42 (cell division cycle 42)
- TSPAN33 (tetraspanin 33)
- MUM1
- RPS27L (ribosomal protein S27 like)
- IGF2 (insulin like growth factor 2)
- CXCR3 (C-X-C motif chemokine receptor 3)
- TCF4 (transcription factor 4)
- PTPN7 (protein tyrosine phosphatase non-receptor type 7)
- WDR12 (WD repeat domain 12)
- TRIAP1 (TP53 regulated inhibitor of apoptosis 1)
- HLA-DRB3 (major histocompatibility complex, class II, DR beta 3)
- MYBBP1A (MYB binding protein 1a)
- PTP4A1 (protein tyrosine phosphatase 4A1)
- DDB2 (damage specific DNA binding protein 2)
- CX3CR1 (C-X3-C motif chemokine receptor 1)
- RBM14 (RNA binding motif protein 14)
- PLAC8 (placenta associated 8)
- FABP6 (fatty acid binding protein 6)
- MS4A1 (membrane spanning 4-domains A1)
- CEBPD (CCAAT enhancer binding protein delta)
- PLK2 (polo like kinase 2)
- MPEG1 (macrophage expressed 1)
- ITGAX (integrin subunit alpha X)
- PCNA (proliferating cell nuclear antigen)
- TNFAIP3 (TNF alpha induced protein 3)
- TMEM164 (transmembrane protein 164)
- GINS4 (GINS complex subunit 4)
- MDM2 (MDM2 proto-oncogene)
- EMILIN2 (elastin microfibril interfacer 2)
- CCR7 (C-C motif chemokine receptor 7)
- FOS (Fos proto-oncogene, AP-1 transcription factor subunit)
- HES1 (hes family bHLH transcription factor 1)
- TMPO (thymopoietin)
- CCND3 (cyclin D3)
- CDC50A (cell division cycle 50 P4-ATPase accessory subunit A)
- CDK2 (cyclin dependent kinase 2)
- CCL2 (C-C motif chemokine ligand 2)
- RXRA (retinoid X receptor alpha)
- IGFBP4 (insulin like growth factor binding protein 4)
- ISG20 (interferon stimulated exonuclease gene 20)

Gene set: 19497124-TableS2
Study: PMID:19497124
Link: http://genesigdb.org/genesigdb/signaturedetail.jsp?signatureId=19497124-TableS2
